# cerebral creatine deficiency syndrome 1

Organism: Homo sapiens
Source: Alliance of Genome Resources disease annotations
Evidence codes: IAGP association of genotype and phenotype; IEA electronic annotation

A cerebral creatine deficiency syndrome that is characterized by mental retardation, severe speech delay, behavioral abnormalities and seizures, has material basis in mutation in the SLC6A8 gene on chromosome Xq28.

Associated genes (1):
- SLC6A8 (solute carrier family 6 member 8): implicated via orthology, IEA based on Slc6a8 (Mmu) | implicated, IAGP

Identifier: DOID:0050800
Synonyms: CCDS1; creatine deficiency syndrome 1; creatine deficiency, X-linked; creatine transporter defect; creatine transporter deficiency; SLC6A8-related creatine transporter deficiency
Parent terms: is a cerebral creatine deficiency syndrome; is a Metabolic Brain Diseases, Inborn; is a X-Linked Intellectual Developmental Disorders
